Phenotype: resistance to calcium
Species: Schizosaccharomyces pombe
Database: PomBase single-locus phenotype annotations
Description: An increased chemical resistance phenotype observed in the vegetative growth phase of the life cycle in which cells grow in the presence of a higher concentration of calcium ions than normal.
Identifier: FYPO:0004454
Synonyms: resistance to calcium during vegetative growth; resistance to calcium ion; resistance to calcium ions; resistant to calcium
Parent terms: is a increased resistance to chemical during vegetative growth

Genes whose perturbation gives this phenotype (4):
- cgs1 (cAMP-dependent protein kinase regulatory subunit Cgs1): cgs1delta (deletion, cell growth assay) PMID:27756188
- ckk2 (calcium/calmodulin-dependent (CaMKK) protein kinase kinase Ckk2/Ppk34): ckk2delta (deletion, cell growth assay) PMID:25081204
- cmk1 (calcium/calmodulin-dependent protein kinase Cmk1): cmk1delta (deletion, cell growth assay) PMID:25081204
- trm401 (tRNA (cytosine-5-)-methyltransferase): trm401delta (deletion, cell growth assay) PMID:30646830
